CHLOROQUINE
Homo sapiens, DGIdb

Targets (16):
- BRAF (B-Raf proto-oncogene, serine/threonine kinase): JAX-CKB
- TLR7 (toll like receptor 7): DTC
- CYP2C9 (cytochrome P450 family 2 subfamily C member 9): DTC
- TAS2R3 (taste 2 receptor member 3): agonist; GuideToPharmacology
- EHMT2 (euchromatic histone lysine methyltransferase 2): DTC
- ASS1 (argininosuccinate synthase 1): CIViC
- CYP3A4 (cytochrome P450 family 3 subfamily A member 4): DTC
- NRAS (NRAS proto-oncogene, GTPase): JAX-CKB
- G6PD (glucose-6-phosphate dehydrogenase): FDA
- MRGPRX1 (MAS related GPR family member X1): agonist; GuideToPharmacology
- TLR9 (toll like receptor 9): DTC
- ACKR1 (atypical chemokine receptor 1 (Duffy blood group)): TTD
- CYP2C19 (cytochrome P450 family 2 subfamily C member 19): DTC
- SLCO2B1 (solute carrier organic anion transporter family member 2B1): PharmGKB
- CYP1A2 (cytochrome P450 family 1 subfamily A member 2): DTC
- CYP2D6 (cytochrome P450 family 2 subfamily D member 6 (gene/pseudogene)): DTC
